# r10 part of nucleus gracilis

Organism: Mus musculus (genes given as human orthologs)
Source: Harmonizome dataset Allen Brain Atlas Adult Mouse Brain Tissue Gene Expression Profiles
Set type: tissue
Association: gene-tissue associations by differential expression of gene across tissues
Measurement: gene expression by in situ hybridization

High expression (1042):
VIT, A4GALT, PARN, HPRT1, PHOX2B, SEC23A, SLC7A11, C5AR1, P4HTM, PPT1, SREBF2, NINJ1, RCN2, FARSB, OPHN1, NDUFA8, DHDDS, AGTPBP1, CSPP1, EIF1B, MSMO1, SRP14, TXN, SLC26A1, PNRC2,
SLCO6A1, PSMA6, PPIL1, ZBTB4, NSMCE4A, CREBRF, LTN1, AZIN2, MPP1, SCOC, POMGNT2, OR4D5, LFNG, URGCP, DPYSL3, PREPL, UBXN11, FAIM, NAGK, TTLL8, USP22, MAPK3, TSPYL5, URM1, SLC5A7,
MPZL1, ADAMTS20, BET1, POGLUT1, H1-8, BEAN1, CLYBL, LNPK, GAL, PNPLA7, OR52H1, IFT46, PRPH, ANTKMT, ZNF516, ATIC, PCYOX1L, SLC18A3, VSX2, FAAP20, COLGALT2, AKR1B1, CPEB1, PTOV1, SCG3,
MGAT4A, NUCB1, ANKS1A, CACNA2D4, KLHL18, PDE6D, SMYD3, NUP98, NDRG2, DRC10, TMEM87B, PSMD13, COPA, ELP3, SLC71A1, VPS72, PGF, UBFD1, MMAA, SPCS2, RHCG, ZNF251, IPO8, TAGLN2, BMP2,
RNF215, SCYL3, RBMS3, GRSF1, C18orf32, SKP2, PPP1R16A, ZFTRAF1, RHAG, CEPT1, RABAC1, MORC3, LAX1, CPN2, PTDSS1, SLC38A12, TASL, SYNC, C22orf23, UTS2B, SLC22A13, LRRC8E, CCNDBP1, ABCC8, OAT,
EXOC5, SCEL, NPC1, DNAJB7, PGD, TAS2R4, HPS6, OPN4, RNF207, TSC22D2, BMPR1B, SNX32, C10orf88, SPATC1L, HVCN1, MAN1B1, RPP14, IZUMO1R, TTC39A, PSMD12, FAN1, PAIP2, CCDC180, NSDHL, PSMB6,
DRAP1, TMEM35A, ENSA, HOXB5, SUCLG1, CRMP1, ATG4B, HYPK, GAB2, GPR150, ZNF91, ACP1, C1orf53, CHRNB1, CPSF2, WDR77, SLC7A1, ORC2, CPT1A, LOC100132146, ACAT1, NEURL3, DBH, IQCH, FEM1B,
PFKFB3, GGNBP2, PLIN2, SMS, ATG12, NPFF, ARMC6, FDFT1, PSMF1, USP14, DEGS1, ZDHHC2, GREM2, ATP9B, NCBP2, CFAP20, ITGB1, SNX3, TNFSF8, ARL8A, AARS1, ASCC1, GPATCH2L, CD55, BANF2,
IP6K1, LRRC34, ZNF76, POFUT2, C2CD2, SYF2, BTD, WIF1, IDUA, ARL5B, CNTRL, NANOS3, AKNA, TXNL4B, DDX49, GPR171, ETNK2, SACK1H, GPX1, LAYN, TXNRD1, VPS26C, TCF25, AFF3, BACE1,
IRAK4, TSG101, LOXL2, COX6B1, POLDIP2, HOXA2, MAPRE3, CYB5R1, CCDC178, NUDT18, MAPK11, NOX1, C1orf174, NCAPH2, FBXO42, UBXN7, CHRNA3, MAFG, CAMTA1, ATG16L2, MFN2, LCMT2, BMX, PPEF1, CST11,
CHCHD4, TSHZ2, LNPEP, RUFY2, RPS16, RRAGA, TBX6, TSR2, POLR1C, FAM234A, BCAP31, ZNF474, NTRK3, LIMS2, PMPCA, FUNDC1, GSPT2, TDRP, PNPT1, COL4A6, A2M, C1orf216, ZNF32, AQP5, UBA2,
MGAM, AGBL1, CDC42BPB, TAF12, PMM1, GFRA3, SLC26A5, INSIG1, SLIT2, CACYBP, OR4C45, FAM53C, METTL26, MEP1B, PTPN18, AHDC1, ETV3, SC5D, ATG16L1, USP7, ST8SIA4, DHX29, PPAT, NUDCD1, SPEN,
PROS1, UCK1, MDC1, FAM217B, ZC3H6, PCDHA7, SLC35F3, ADAMTSL2, PDE7A, UBAP2, SPO11, PHAX, SNX22, NME2, VPS41, MSN, PLAA, DNAJA1, CST5, USP29, PPIL6, CHST14, IGDCC4, EMC6, KLHL34,
PRMT7, PIRT, CDKN2B, CBFB, YWHAZ, PIP4P2, EIF2S3, ZC2HC1A, ZNF25, WDFY2, SLC25A17, ANKRD35, REPS1, SLC9D1, IDH1, DYM, EEF1D, CUL4B, DYNLT3, TTC34, GHR, CCDC13, BTG4, TRIM16, UXT,
PM20D2, COPRS, STARD4, HDHD3, VDAC3, TPD52L2, SDHD, BTBD9, COPS3, APEH, ACOT9, LRP1B, SLC25A14, TXNRD3, SMARCAL1, ALDOA, CYP51A1, NDUFA6, ANKRD6, TRPV2, KRT32, FOXI1, EXOG, EMD, NRG3,
GAB3, CCR6, BIVM, ANKRD55, KANSL3, ZBTB48, HADHA, HSPB1, CORO2A, TRAF3IP3, ZFX, AP2A2, SLC25A18, EIF3D, ATF6, PCGF5, KCNJ14, ATP6V1H, DNAJC25, AMPD2, NLRP3, TRUB1, ACACB, NKAIN3, IL15RA,
GNS, ATP6V0A2, KXD1, CCR2, GGA2, KAT7, HOXA4, STX8, GJA8, FPGT, RACK1, CENPP, RET, ZFTA, CCER1, PRKRA, SLC35B1, KAT8, C2orf81, BBX, LIG3, ARID1A, MAP2K2, LOC101929469, CLTC,
UBA1, SEC61G, UPF3A, RPL4, COL4A3, IRF1, FAM209B, BCAM, SYN3, STX2, HOXC4, THOC2, ANO6, AMN1, STAT3, CCDC87, MRPL19, TMF1, MGA, APC2, ARL14EP, ANKRD28, HTRA1, SYNGR3, PSMD1,
HOXB4, RAB22A, RPS27A, SGPL1, KIF3A, LSAMP, CSK, PCBD1, ATP9A, SLC10A4, LGALS8, AHNAK, UHMK1, CLDND1, SYT8, ENDOG, CD81, GPAT4, FZD10, C19orf44, GPSM3, WFIKKN1, SOD1, CLTB, TMEM43,
TBL1X, NOL10, MAGEE2, B4GALNT3, TCEANC2, SMPX, DCUN1D5, DPYSL5, ITGA11, ODAD2, SCN10A, AKAP6, CD3E, IL6, MAP4K5, POR, SUSD2, LIFR, PRDM10, ANXA2, MVK, RCL1, PKD1L2, CAPNS1, PACSIN3,
SPATA3, HOXC6, CERS3, PTPRT, IER3IP1, PCSK7, MTBP, SLC29A4, TRPC7, ABHD4, COP1, MARCHF8, RNF20, ATP8B2, AIFM2, ELF3, UBTD2, LOC100129361, LBX1, LRFN3, GABPB2, RNASEH2B, CRIM1, GTF2B, SNX6,
PIP4P1, IDO1, IFTAP, TBC1D21, RAN, RERG, INSRR, HYAL2, SLC35F2, ADRM1, SLC5A1, GYG1, CLCN5, ZSWIM2, CCDC116, CCSER2, LOC101928991, CFAP126, EIF4EBP3, SLC8B1, ATP5MK, GPRIN2, CXCL3, ATP1B4, ACSL5,
GALNT15, VRTN, PTPN7, CFAP43, ALG2, NR1I3, JAK1, FUT4, UBXN10, IRF9, AGO2, RGS9BP, BMP5, CMIP, HIPK4, TFAP2A, PIK3AP1, ENY2, EP300, AGTR2, RALGAPB, GPR62, RHOA, GCNT3, ARL2,
TYR, DRC9, EBF2, BAZ2B, BORCS6, SPOPL, HSDL1, KLHL24, ATF7, RUSC2, LSS, BTBD1, PHEX, LEPROT, RPAP1, RPL23, ZFHX4, NAE1, PRDX6, DTNA, COQ6, CRADD, OR11L1, CCDC60, RHPN2,
RBM14, PLK1, NFATC2IP, KPNA3, SCRIB, KCNA5, B2M, FFAR2, VPS37B, ATP2C2, STC1, RAB6B, VAMP4, EBF1, TMEM250, SLC35B2, ZBTB7B, F7, CHRNA9, RPGRIP1L, SYNRG, EIF5, MYPOP, SSR2, RPL7A,
CRB2, CARD19, AURKA, VSIR, NAA10, PANK4, NMU, FN1, BMF, CLDN4, RELB, UBE4B, PDIA5, ZFYVE9, CAPRIN1, MPZ, ARF1, CCAR1, GSR, ALDH1B1, PTF1A, ITGA3, CERT1, KDM2A, PIH1D1,
CEP164, PPP1R14C, ACSL3, NUDT12, C1orf52, DENND3, NCOA4, HAUS1, ENO4, F9, FLOT2, SPRR1A, CCDC32, FSD1, CC2D1B, RNF38, NXPH1, IFT54, FHL1, GZMK, CCDC47, CEP120, NUP188, PREB, SLC35H1,
P2RX6, TRAPPC8, RGN, RNASEL, NFIC, MOV10L1, ADCYAP1, ERP29, SULT6B1, DNMT3B, AXDND1, COG5, SPEF1, COX7B, ENPEP, ZNF235, SACK1E, PDLIM2, SLC34A1, ZBBX, NOP56, ADAM7, NFKB1, MAPK6, STARD13,
IGFBP3, SLC3A2, PYGO2, TBC1D9B, HIF1AN, KIRREL2, KBTBD2, RND3, TM4SF1, ZMYM4, CCDC177, RHOQ, CALCB, PSENEN, BRSK1, ASXL1, C1S, FOXD3, GLT1D1, TNS1, MARCHF7, AKAP12, TIMD4, CFAP157, CLEC1A,
CDA, FRRS1, KRT222, CCL11, L1CAM, DNAI2, MRPS33, ADGRF1, VAT1, HOXB6, MTF2, STRN3, DAO, EFCAB14, TRAPPC5, BCAS1, ZMYND15, S100A6, PDAP1, MDM4, TRIM14, PAX4, NIPSNAP1, EPHB4, IARS2,
MYDGF, SEC24C, IFT74, PEX11B, SPDL1, HOXA5, METTL18, KIF26A, ATP5MC1, SNX29, ATP6V1B2, CEP290, TM4SF4, STX3, UGT1A4, SETD5, SGO2, CCDC66, IL12RB1, ABCA6, PIK3R5, MLLT11, GCNT2, CPA4, LPAR1,
ZNF628, TAF1, TMX2, FIMP1, GAL3ST4, DGKQ, AP1G1, MEIS3, MAB21L2, CATSPER2, F2RL2, BPNT2, BLOC1S4, GOT2, RYR3, LOC728392, GPER1, COPS6, NANOS2, FBXO7, USF1, DDX42, MTRF1L, ACADM, LGALS1,
ZC3HAV1L, LRRC49, ALOX12B, C1orf116, SGPP1, LEPR, RECQL5, G0S2, TSPAN31, SLC35A5, LIMK1, ZNF3, KIF1A, DHRS1, JMJD8, RBM44, NALF1, SLC23A3, AOC2, MVD, FADS3, MORN4, CCKAR, PAN2, CREB3L1,
EPGN, AP3B1, RSPO3, GORASP2, COPS5, C1QTNF9B, ID1, CHODL, CSNK1G3, ZNF688, AHCTF1, PCSK1N, PTAFR, PALM3, NDUFB6, FOXK2, AGAP3, CEP68, SLC4A3, CSNK1D, CDKN2D, PAG1, FASN, NOX3, LEPROTL1,
RAC3, CFAP58, SLC25A46, SMCO1, PCBP3, FABP5, KRT17, ATF5, NDUFAF1, HOXA3, C5orf15, INPP5F, HIPK1, CYTH3, PLPP4, COXFA4L2, GJC3, TLE6, SLC38A9, UNCX, STX1B, TRAF3, SEL1L, TTLL1, HELT,
PTCHD3, PNMA8B, PIGC, ZNF503, XKR5, HOXB2, SUCNR1, RUNX1, DNAH1, TMEM230, NDUFA7, TMIE, LIMS1, LRRC14B, KRT14, LRIF1, EPHX2, NAA80, PLOD1, SUPT3H, DSTN, IL17RC, CNMD, STAT2, CLCA4,
NDUFB8, EPPIN, ETS1, CCL17, OR11H6, ADAMTS6, KCNG3, AGPAT2, SIGLEC9, MYOM2, P3H1, MAD1L1, IZUMO1, TNFAIP6, SRD5A3, CEP126, UBASH3A, FAM120A, VSIG1, GNAI3, DBNL, GSTO1, ZC2HC1C, AIF1, MSH6,
PTPRA, MMUT, KRT28, KCP, ACYP1, NCCRP1, SCRN3, WNT8B, IHO1, M6PR, DAPK3, PAM16, FGFR3, MTHFR, MTCL3, UBXN2A, NEURL4, HSPBP1, SCGN, TAGLN3, TIMM22, VPS13C, SSPOP, DCAF4, FBXO44,
ZNF773, LMX1A, ARF5, FGF20, NMRAL1, PAWR, GPR139, SLC12A7, OAS2, ITGA2B, GBP3, SGSM3, TM2D1, SLC17A4, TRPV1, SLC38A4, IMPA1, WNT7A, DSC1, SEPHS1, GPX3, CDHR3, TP53BP1, B3GNT2, UBQLN4,
LRRC14, STX7, NRF1, TDRD7, ILRUN, KCNE3, KCNG2, BACH2, PMEPA1, UCHL1, CANT1, PDCD11, SMPD1, SLC39A12, LASP1, ABCA3, PLSCR4, CCDC191, RTRAF, MCTS1, MAEA, RRAS, CLINT1, MZT1, AP3S2,
SOX15, MICOS10, PGM1, MLLT6, DIABLO, ZDHHC21, SLC6A2, LSM14B, ZNF750, PPFIA1, NDUFS8, GPC5, PI4K2A, MLC1, MAP4K4, CTTN, FAM170B, FAM107B, RPL12, KIT, TMEM126B, SLC6A15, ARL14, CAPRIN2, GRIP1,
CYTIP, SULT4A1, USP8, PPT2, CIP2A, CIC, SMIM19, ADGRL2, BICD1, ECE2, PISD, AASDHPPT, RDH11, TXLNA, PGRMC1, PLD5, LRP11

Low expression (554):
GNL3, MLYCD, MCCC2, TMEM168, GIN1, CDHR5, BANK1, SEC14L2, UPB1, ISCA1, FAM167B, MMP12, RMND1, MMADHC, NLRP6, FAM110B, ZNF473, FTSJ1, HRAS, TRMT10C, POLR1G, SPRED1, LEMD2, BLOC1S3, CTDSPL2,
AEBP2, ANXA13, NONO, PHAF1, BNIP2, DCAKD, ZFAND6, ALKBH8, RNF180, CCDC198, MICOS13, STIM1, SCLY, ZNF169, C17orf58, PLCL2, MED13L, CCDC110, ZFP36, SSTR4, STAMBP, ACSS1, MSX2, NCBP3, CR2,
TMEM174, NXT1, SERPINA6, SACK1G, SULT1B1, LTB4R, RCE1, GRAMD1A, EIF4E3, G6PC1, IDO2, MCPH1, RBM12, DHX34, NUDC, SLC25A41, SUGCT, CTSA, ANXA10, DEGS2, PLSCR3, FOXJ3, AVEN, NECAP1, CXXC1,
PRR14L, C6orf47, SH3RF2, SNRNP70, PWWP2B, KBTBD4, INCA1, EPHA5, UPP2, SIMC1, PEX3, ZCCHC9, NOL11, DHX32, LTV1, CARS1, MISP, BORCS7, GTF2H1, MRPS16, ZNF518B, DARS2, C9orf78, COQ10B, TRIR,
FAM20B, SRRT, YIPF5, MRPL16, TMT1B, PLCH2, GAST, COG2, SIRT7, TGM4, ALDH3A2, SLC16A12, SMPD4, CDK12, AKAP14, SIGLECL1, DENND1C, MDFI, UBE2H, CCDC158, CWC27, TMEM161B, ZNF287, PPP6R1, CREB3,
ETV2, TMEM71, MPG, TENT5D, ZNF275, CGAS, NARF, SHKBP1, ACOT2, GGT7, CD86, ACTG1, BRK1, AFG2A, PM20D1, FBXO43, ACP2, ASPNAT, RPL13, AADAT, IDNK, TRIM45, IKBIP, HOMER2, C1RL,
APIP, KPNA6, WDR37, RRS1, SUZ12, SH3GL2, TERT, RNF145, BOD1, NABP2, DISC1, PER1, NEK2, UBP1, ENAM, ASIC1, DNAJB11, KRT13, IP6K3, DGAT1, ISG20, ZNF644, RILPL2, ATP6V0D1, PTPRN2,
F3, WDR48, CETN2, COTL1, GNL1, HSD17B12, KRIT1, ALOX5AP, GAL3ST1, PRPF19, ZGRF1, PCDHB15, ZC3H12A, FERD3L, CORO1B, SIRPB1, TUBGCP5, TASOR, TEX35, UHRF1, ABCE1, MTMR2, NELFB, WDR26, IRF2,
CSNK2A1, ZNF354C, ICAM4, PANK1, CFAP95, SYTL4, IQGAP3, IK, BORA, COL13A1, TAS2R14, SETD3, POLE2, BLK, INO80, UNKL, RPS14, FBH1, TEX13A, PHTF2, XAB2, MTA2, CTC1, ARFGAP1, CLRN1,
NCEH1, MUC20, FAHD1, FAT4, ELMOD2, PIWIL1, COPE, RITA1, MRPL18, RBM28, NUP42, CXCR6, ZHX1, KCNK10, ZSWIM1, HAUS7, ATP6V1E1, ARHGAP45, INTS4, ECHDC1, IL1RAP, PDC, GLI1, BSPRY, ZGPAT,
SH3D19, TPK1, VCF1, VPS26A, COA5, ZNF692, CORT, PRKRIP1, LRRC45, KIAA1191, KIF3B, BZW1, WDR62, CHP2, MATR3, ELFN2, MIF4GD, DEF8, DMRT1, TCP11X2, ADRA2C, UBN1, ZHX2, SPP2, FOXD2,
BCL2L13, MPRIP, SPRR3, SETX, B3GNT3, PARP14, NFX1, KIF6, MED27, POGLUT2, BRIP1, FAM13C, NFE2, C11orf96, EPS8L2, USP37, CDK5R2, EDAR, DIDO1, GGA1, ZBTB38, TM9SF1, PHF14, KLF3, CAAP1,
NANP, ZFP28, KRT80, SRPK3, GNB1, MTARC1, FCRLA, CRIP3, RSF1, SALL1, ARAF, AZGP1, SDS, EIF4E2, SSH1, ABRA, PPP1R3C, PCDHB3, SLAMF6, CDC27, PIANP, RAP2A, CNNM4, GFM2, SERTAD1,
PHLDA1, OCEL1, TDRD3, LITAF, RASL10A, PUM3, RNF122, CD247, OLR1, FGFR4, UBE2D3, TIMMDC1, CMTR1, BROX, ZFP90, AVPI1, PDE4DIP, PUS7, KY, FBXO32, RPE, CHPF2, RPA3, VPS37C, LRRC24,
RELCH, MYG1, HLTF, AKAP10, AASDH, BYSL, SFI1, FANCI, TMC8, SSR3, TAOK1, JPH2, KCNU1, CWC15, VPS9D1, ZSWIM5, TARS1, CDX1, ZMYND11, WDR5B, CCDC22, DDI2, CCDC77, NCKAP5, SPATA6,
EIF3L, ANKRD40, TMEM108, FKBP1A, TRIM7, MED13, GYPC, ATP5PD, NSUN2, EBI3, CORO1A, MCOLN2, RUBCN, MAD2L1BP, CDK14, RNF113A, ATAT1, GFOD1, PLEKHF1, ZAP70, CUL3, LRRC2, RILP, MTFR1L, SS18L2,
BRIX1, SAR1A, IGSF6, B3GAT1, EIF2B2, CAND2, DDX39A, PDE6B, GNPAT, ZDHHC1, TRIM32, KLHL40, RAD51B, ANKRD2, KCNK16, DLX4, FAM241B, SNRPD1, SIX2, CLSPN, LYSMD1, DNASE1L2, FGB, VSIG4, NPL,
DLG4, CHDH, ARR3, NUDT3, PSD3, LIMA1, SELENOS, PDZD8, JDP2, RPS15, TOGARAM2, TMPRSS3, LIPN, DMAC1, KCTD2, CMKLR2, SERPINB4, LARP4B, INO80C, WDR43, DHX33, TYROBP, RSPH6A, KMT5B, YPEL2,
DNASE2B, CLCC1, GPS2, MAP3K14, ZNF428, TANC2, EIF2AK3, WIPI1, VRK2, GPX4, RBM6, SND1, S100A1, PRKX, FOXO3, ZNF143, SERPINA1, PIPOX, MBL2, ARMCX2, IKZF3, XRCC6, EXOC7, HELB, VTI1B,
SMARCE1, ZNF236, NUP214, KRT5, ACTRT3, NFKBID, ESCO2, SPCS1, GRINA, VPS11, YPEL3, PNN, LPO, CD2, CUL2, MAGEB16, UBTD1, CAD, LMLN, CA13, ANKRD11, ATP5MG, MAF1, MTG2, PITPNM1,
MRPS31, KIN, BRI3BP, ST6GAL2, PHYHIPL, CCDC148, DYNC2LI1, ADARB2, GIPC1, RAD21, TAF6L, ABRAXAS1, ITGAV, LMBR1, PXDN, MOB1A, PRKCH, PALM, ST18, EXOSC7, USP19, DCTN5, WIPF1, R3HDM2, CYP4F12,
REXO2, MCRIP1, COMMD3, LUC7L, GATD1, CNPY3, AGER, SNX30, EDN2, SLC39A7, GLB1L2, ACTG2, CALR, EMC3, ZNF436, PTEN, TMEM86B, RNASE1, TUBG2, NOPCHAP1, DCAF13, TMEM72, GNL2, TFDP1, DUS2,
MEF2D, THBS1, MAGI2, GULP1
